CBLB messenger RNA (CBLB mRNA)
Therapeutic Target Database, clinical trial target

Gene: CBLB
Synonyms: Casitas B-lineage lymphoma proto-oncogene b; RING finger protein 56; RING-type E3 ubiquitin transferase CBL-B; SH3-binding protein CBL-B; Signal transduction protein CBL-B
Class: mRNA target
EC number: EC 2.3.2.27
Function: E3 ubiquitin-protein ligase which accepts ubiquitin from specific E2 ubiquitin-conjugating enzymes, and transfers it to substrates, generally promoting their degradation by the proteasome. Negatively regulates TCR (T-cell receptor), BCR (B-cell receptor) and FCER1 (high affinity immunoglobulin epsilon receptor) signal transduction pathways. In naive T-cells, inhibits VAV1 activation upon TCR engagement and imposes a requirement for CD28 costimulation for proliferation and IL-2 production. Also acts by promoting PIK3R1/p85 ubiquitination, which impairs its recruitment to the TCR and subsequent activation. In activated T-cells, inhibits PLCG1 activation and calcium mobilization upon restimulation and promotes anergy. In B-cells, acts by ubiquitinating SYK and promoting its proteasomal degradation. Slightly promotes SRC ubiquitination. May be involved in EGFR ubiquitination and internalization. May be functionally coupled with the E2 ubiquitin-protein ligase UB2D3. In association with CBL, required for proper feedback inhibition of ciliary platelet-derived growth factor receptor-alpha (PDGFRA) signaling pathway via ubiquitination and internalization of PDGFRA (By similarity).

Drugs by highest clinical status
Phase 2: APN401
